proline-tRNA ligase activity
Canis lupus familiaris, Gene Ontology annotations

Catalysis of the reaction: ATP + L-proline + tRNA(Pro) = AMP + diphosphate + L-prolyl-tRNA(Pro).

Identifier: GO:0004827
Synonyms: prolyl-tRNA synthetase activity
Parent terms: is a aminoacyl-tRNA ligase activity
Aspect: molecular function
Evidence codes: IBA biological aspect of ancestor; IEA electronic annotation

Genes annotated directly (2):
- PARS2 (prolyl-tRNA synthetase 2, mitochondrial): enables, IEA; IBA
- EPRS1 (glutamyl-prolyl-tRNA synthetase 1): enables, IEA; IBA
